# phosphate ion homeostasis

Organism: Bos taurus
Source: Gene Ontology annotations
Aspect: biological process
Evidence codes: IEA electronic annotation; ISS sequence or structural similarity

Any process involved in the maintenance of an internal steady state of phosphate ions within an organism or cell.

Genes annotated directly (1):
- SLC17A6 (solute carrier family 17 member 6): involved in, ISS; IEA

Genes annotated directly: involved in, IEA (7):
ABCC6, ANKH, ENPP3, FGF23, PTH, SLC17A7, TMEM174

Further genes annotated to more specific terms (4):
GCM2 XPR1 SLC34A2 SLC34A3

Identifier: GO:0055062
Synonyms: Pi homeostasis
Parent terms: is a inorganic ion homeostasis
Child terms with annotated genes: intracellular phosphate ion homeostasis (4)
